Organism: Homo sapiens
Source: miEAA, HMDD precursor

microRNAs (2):
- hsa-mir-125a
- hsa-mir-212

microRNA set: Post-Traumatic Stress Disorder
